Gene group: Nuclear exosome targeting complex
Species: Homo sapiens
Database: HGNC gene groups
Description: The Nuclear Exosome Targeting (NEXT) complex is a key cofactor of the mammalian nuclear exosome in the removal of Promoter Upstream Transcripts (PROMPTs) and potentially aberrant forms of other noncoding RNAs, such as snRNAs. NEXT displays preference for U-rich pyrimidine sequences and this RNA binding is mediated by the RNA recognition motif (RRM) of the RBM7 subunit. References: PMID:21855801, PMID:25578728.
Identifier: HGNC group 1316

Members (3):
- MTREX (Mtr4 exosome RNA helicase)
- RBM7 (RNA binding motif protein 7)
- ZCCHC8 (zinc finger CCHC-type containing 8)
